# ask1mediated

Organism: Homo sapiens
Source: Harmonizome dataset GeneRIF Biological Term Annotations
Set type: biological term
Association: gene-biological term associations from literature-supported statements describing functions of genes
Measurement: association by literature curation

Genes (8):
- GEMIN5 (gem nuclear organelle associated protein 5)
- MAP3K5 (mitogen-activated protein kinase kinase kinase 5)
- MAP3K7 (mitogen-activated protein kinase kinase kinase 7)
- TNF (tumor necrosis factor)
- TAB2 (TGF-beta activated kinase 1 (MAP3K7) binding protein 2)
- MAPK8 (mitogen-activated protein kinase 8)
- GSPT1 (G1 to S phase transition 1)
- GHRL (ghrelin and obestatin prepropeptide)
